Gene set: RH30_SOFT_TISSUE
Species: Homo sapiens
Database: Harmonizome dataset CCLE Cell Line Proteomics
Description: Alveolar Rhabdomyosarcoma cell line (Cancer Cell Line Encyclopedia)
Link: https://depmap.org/portal/cell_line/RH30_SOFT_TISSUE
Set type: cell line
Association: gene-cell line associations by differential expression of genes across cell lines
Measurement: protein expression by mass spectrometry

Genes (309):
NEK4, ASRGL1, TAF9B, GRAMD1C, MTM1, SYS1, FLNB, AK5, PLEKHA4, DDX10, ARPIN, VPS52, CDK7, HYCC2, ZFP91, ARL2BP, DYNC2H1, AKR1B10, SIL1, CAPZA2, SUN1, FCF1, RAB6B, DSE, SLC25A31,
EI24, DCPH1, CD82, KIF1B, MYO5C, MAP3K20, PLD1, EPC2, HOOK3, CCDC150, HEMGN, NCOR2, C1QBP, MRPL1, SPOP, ABCC2, EML4, XPR1, PELI2, IGFBP4, CASP10, SETD5, RGN, RPS6KB1, RAB4A,
FHIT, IRAG2, PTS, PON2, FBXO4, CCDC71L, DIS3L, ICAM1, CYBC1, FBLIM1, FIP1L1, LOXL4, USP19, KLF4, RBM15, TWF1, SRCAP, YIPF5, SLC26A2, UBE4B, PPP1R8, NOS3, CLIP1, RAB2B, ISY1,
LRMDA, MBD3, ARFRP1, SEZ6L2, UBIAD1, MYADM, ATP2A3, BICRAL, RCC2, IRF6, GDI1, CAD, GALNT10, RNASEH2A, APOBEC3C, ATP6V0A2, MYO19, RFX2, STK11IP, KIF18A, GRHL2, COPS3, AGMAT, MRPS6, RPS25,
SHARPIN, NOL6, MTHFD1L, RAB1A, LAMC1, CCT7, PCID2, UBA6, SCARB1, AIFM1, IGF1R, SELENOS, TMED1, DNAJA4, IDE, DNAJA3, PTGS2, PEX16, RBM10, BSCL2, FAM117A, GSTA5, RPL35, GPBP1L1, RNF6,
GRAMD2B, NFKBIA, NEK7, SRD5A3, CHPF, NOL4, MTA2, EIF4G2, RPL30, BRPF1, EIF2D, UBAP2L, MCM10, AHCYL2, GNAO1, FAM219A, HSPA5, GALK2, ATAT1, ABL1, GSK3A, PEF1, HNRNPLL, MAML1, PSME4,
MANBAL, MAFG, COLGALT2, AMACR, LOX, GGACT, WIZ, DROSHA, NIT1, PNPT1, CEL, ATP2A2, SEMA4D, RRAGD, RNF135, INTS11, GALNT3, IGFBP6, IMPA2, TBCD, ADAR, PRPF3, PIR, FLNA, IFT46,
ACTA2, DDX3Y, INTS13, SDHC, CYB5B, FIS1, GINM1, HMGA1, TERF1, GAPDH, RAB4B, NSMCE3, ELP3, ALB, TXNDC12, SFXN2, GLE1, AP4M1, THSD4, GALM, RASSF2, BRD8, GAS7, ALKBH2, IMPDH1,
SLC61A1, DOCK5, CLDN4, OSBPL8, PLOD3, RPS6KC1, MFN1, IPO13, PPFIBP2, BSDC1, ANXA11, SPTLC1, MIER2, METTL3, FBXL19, BMPR1A, SNX24, USP7, KIF13A, ZNF217, TAF4, ARHGAP42, GOT2, APBA3, PRKCQ,
YAE1, HECTD4, MARK3, SACM1L, MACO1, PEX7, TICAM1, SHPRH, RPS18, MED17, TAP1, ECI2, NUP210, MKRN1, NOP10, HDHD5, GTF2H5, HSPD1, ACSS2, NOVA1, CIT, NBN, SIVA1, KYAT1, GMFG,
RRBP1, AP5S1, TFAM, RAB11B, VANGL1, MRPS30, GNAQ, SYNPO, RNF170, CMTR2, NIPSNAP2, PSMC4, DDX51, UBASH3B, TMEM134, SEPTIN4, SLC25A1, SPCS2, BPHL, HADHA, DUSP11, BCL2, PAK3, DNAJC12, KIFBP,
WDR4, TEAD3, AS3MT, CYTH3, U2AF1, CCZ1, DCTN2, RPL36AL, NUBP1, TMEM131L, FEN1, PBX2P1, GCN1, CCPG1, TBC1D12, EPS8L2, LSM2, RDH11, UPF2, SBNO1, SNCG, HSDL1, SLC35F2, TCEAL5, SYPL1,
GART, F8A1, ODR4, POC5, PYROXD2, POMGNT1, DDIT3, MAP3K3, MRTO4
